PMC10019710-pone.0281637.s004.xlsx-RA Down Hub genes-Label
Homo sapiens, Enrichr library Rummagene signatures

Study: PMC10019710
Set type: gene sets mined from supplementary tables of open-access papers
Resource: https://rummagene.com/

Labelled down (1066):
A2M, AATF, ABCC2, ABHD14A, ABLIM1, ACAT2, ACD, ACO1, ACTL6A, ADAM15, ADAM17, ADSL, AEBP2, AGO3, AGO4, AGT, AHCY, AICDA, AK2, AKR1C1, AKR1C2, AKR1C3, AKR1C4, AKT1, ALDOA,
ALDOC, ALK, ALOX5, ANAPC1, ANAPC13, ANAPC16, ANAPC2, ANAPC4, ANAPC5, ANAPC7, AP1M1, APC, APC2, APOA1, APOA2, APP, AR, ARF6, ARHGDIA, ARL2, ARL2BP, ARL3, ARRB1, ARRB2, ASCC3,
ATF1, ATF2, ATF4, ATG2A, ATIC, ATM, ATN1, ATP1A1, ATP5F1B, ATP6V1A, ATP6V1E1, ATR, ATXN2, ATXN2L, ATXN3, AURKA, AURKB, AVPR2, B2M, B3GALT4, B3GNT5, BACH1, BAD, BAG6, BAP1,
BARD1, BAX, BAZ1B, BCAR3, BCAT2, BCS1L, BEND5, BIRC8, BLVRA, BLZF1, BMI1, BMPR2, BNIP3L, BRAF, BRCA1, BRME1, BTBD10, BTK, BTRC, BUB1B, BUB3, BUD23, BYSL, BZW2, C1QBP,
CACNA1A, CACYBP, CALM3, CAMK2D, CAND1, CAPRIN1, CAPZB, CASP4, CASP5, CASP8, CASP9, CAV1, CBX5, CBX7, CBX8, CCDC69, CCDC85B, CCDC91, CCNB1, CCT6B, CD177, CD2BP2, CD3D, CDC16, CDC20,
CDC23, CDC25C, CDC26, CDC27, CDC37, CDC42SE1, CDC73, CDH1, CDK12, CDK2, CDK5RAP2, CDK6, CDT1, CEACAM1, CEACAM5, CEACAM6, CEACAM7, CEBPA, CEBPE, CELF1, CENPE, CFDP1, CFTR, CHERP, CIITA,
CLASP1, CLASP2, CLIP1, CLN3, CLNS1A, CLTC, CMC4, CNST, COMMD3-BMI1, COPB2, COPG1, COPS5, COPS6, COPS7A, COPS8, CORO1B, COX15, COXFA4, CPSF6, CPSF7, CPVL, CPXM1, CREB3, CREBBP, CREM,
CRP, CSH1, CSH2, CSHL1, CSK, CSN3, CSNK2A1, CSNK2A3, CSNK2B, CSTF2, CTBP2, CTNNA1, CTNNB1, CTNNBIP1, CTPS1, CTSA, CUEDC2, CUL1, CUL2, CUL3, CUL4A, CUL4B, CUL5, CXADR, CYC1,
CYLD, CYP2C18, CYP2C19, CYP2C9, DAB2, DAPK1, DCAF7, DCC, DCK, DCPS, DCUN1D1, DDX10, DDX19B, DDX24, DDX42, DDX6, DFFA, DHODH, DHPS, DHX15, DHX40, DHX9, DIABLO, DLG1, DLG4,
DLST, DMRTB1, DNAJA1, DNAJB1, DNAJB2, DNAJB6, DPPA4, DPYSL2, DST, DTX1, DUSP1, DUSP26, DUSP3, DUSP4, DUSP5, DUSP6, DVL1, DVL1P1, DYNLL2, E2F1, E2F8, ECD, ECHS1, ECPAS, ECSIT,
EDC4, EEF1A2, EGR1, EIF1B, EIF2AK4, EIF2B3, EIF3A, EIF3B, EIF3C, EIF3CL, EIF3F, EIF4A1, EIF4A3, EIF4B, EIF4E, EIF4E2, EIF4EBP1, EIF4EBP3, EIF4G1, EIF4G2, EIF6, ELAVL1, ELAVL3, ELAVL4, ELF3,
ELK1, ELK4, EMD, EP300, EPAS1, EPB41, EPHA8, EPRS1, ERBB2, ERCC5, ERLIN1, ESR1, ETV1, EWSR1, EZH2, FAF1, FAF2, FAM107A, FAM131C, FAM50B, FANCA, FANCC, FASN, FAU, FBXL5,
FBXO5, FBXO6, FBXW11, FH, FKBP2, FLNA, FLNB, FMNL1, FN1, FNBP1L, FOSL1, FOXJ3, FPR1, FUBP1, FUNDC2, FUS, FXR2, FYN, FZR1, G3BP1, G3BP2, GAB2, GAB4, GADD45GIP1, GEM,
GEMIN5, GH1, GH2, GIGYF2, GINS3, GLB1, GMFB, GMPS, GNL1, GNL2, GNL3L, GNPDA1, GON4L, GORASP2, GOT2, GPBP1L1, GPR37, GSK3B, GSS, GTF2I, GTF3C1, GTF3C2, GTF3C3, GTF3C4, GTF3C5,
H2AC18, H2AC19, H2AC4, H2AC8, H2AZ2, H2BC5, H3C13, H3C14, H3C15, H4C1, H4C11, H4C12, H4C13, H4C14, H4C15, H4C16, H4C2, H4C3, H4C4, H4C5, H4C6, H4C8, H4C9, HADH, HAS1,
HAT1, HAX1, HBP1, HDAC1, HDAC11, HDAC2, HDAC3, HDAC4, HDAC5, HDAC6, HDAC7, HDGF, HERPUD1, HEXA, HGS, HIF1A, HIVEP2, HK1, HLTF, HMGA1, HNF1A, HNF4A, HNRNPA0, HNRNPA1, HNRNPA1L2,
HNRNPA1L3, HNRNPC, HNRNPCL1, HNRNPCL2, HNRNPCL4, HNRNPD, HNRNPH1, HNRNPK, HNRNPM, HNRNPR, HNRNPU, HNRNPUL1, HSF1, HSF4, HSP90AA1, HSP90AA4P, HSP90AB1, HSP90AB3P, HSPA1B, HSPA2, HSPA4, HSPA8, HSPA9, HTRA2, HTT,
ID2, IER3, IFRD2, IFT54, IKBKE, IKBKG, IKZF5, IL13, IL4, IL7R, ILK, IMMT, INSR, IQCB1, IQGAP1, IRF3, ISG15, ITCH, ITGA4, ITGA5, ITGB5, ITK, JAK2, JUN, JUP,
KAT5, KBTBD7, KCNA1, KCNA2, KCNA3, KCNA4, KCNA5, KCND3, KCNMB1, KCTD10, KCTD3, KDM1A, KEL, KHDRBS1, KHDRBS2, KIF2C, KLHDC2, KLHL25, KLK1, KRI1, KRR1, KRT15, KRT18, KXD1, LAMTOR3,
LAMTOR5, LAPTM5, LCK, LDOC1, LEO1, LETM1, LGALS1, LIN37, LIN54, LNX1, LRP1, LYAR, LYN, MAGEB1, MAGEB2, MAGEB4, MAGED1, MAGOH, MAN2B2, MAP2K1, MAP2K2, MAP2K3, MAP2K5, MAP3K3, MAPK1,
MAPK13, MAPK14, MAPK1IP1L, MAPK3, MAPK6, MAPKAPK2, MAPRE1, MAST1, MATK, MBD3, MBP, MC1R, MCAT, MCC, MDC1, MDFI, MED1, MED16, MED19, MED23, MED4, MEOX2, MEPCE, MICOS10, MKNK1,
MLH1, MNS1, MOV10, MPP3, MPV17, MRPL10, MRPL11, MRPL19, MRPL20, MRPL24, MRPL32, MRPL37, MRPL38, MRPL39, MRPL40, MRPL41, MRPL44, MRPL45, MRPL47, MRPL50, MRPL52, MRPL57, MRPL58, MRPS11, MRPS18B,
MRPS26, MRPS9, MSC, MSN, MTCH1, MTCP1, MTMR9, MTOR, MTUS2, MTX1, MTX2, MVK, MYBPC1, MYH9, MYL6, MYO15A, MYO1F, MYOZ2, MZF1, NARS1, NDRG1, NDUFA5, NDUFAF3, NDUFB1, NDUFB8,
NDUFS1, NDUFS2, NDUFS3, NDUFS6, NDUFS7, NDUFS8, NDUFV1, NDUFV2, NEB, NEDD8, NINL, NLE1, NME1-NME2, NME2, NME2P1, NOC4L, NOL6, NOLC1, NONO, NOSIP, NOTCH1, NPLOC4, NPM1, NPPB, NR4A1,
NRAS, NRIP1, NSD2, NSFL1C, NSUN4, NTMT1, NTNG2, NUFIP2, NUP107, NUP153, NUP188, NUP214, NUP58, NUP62, OGDH, OGFOD1, OLA1, OPA1, OSBP, OTUD4, PA2G4, PABPC1, PABPC3, PAF1, PAFAH1B1,
PAFAH1B2, PAK2, PAN2, PAPSS1, PAXIP1, PCBP1, PCGF1, PCGF2, PCGF3, PCGF5, PCGF6, PCLAF, PCM1, PDAP1, PDE12, PDGFA, PDGFB, PDHX, PDPK1, PDPK2P, PDZK1, PDZK1P1, PEA15, PFAS, PFKFB1,
PFKM, PGLS, PHAX, PHB2, PHC2, PHF20, PHF3, PHLDA1, PIDD1, PIH1D1, PIK3CD, PIN1, PIN4, PINX1, PLEKHF2, PLEKHO1, PLK1, PLSCR1, PML, PMS1, PNMA2, PNO1, POLG, POLG2, POLL,
POLR1B, POLR1C, POLR2A, POLR2E, POLR2F, POLR3A, POLR3B, POLR3C, POLR3D, POLR3F, POLR3G, POLR3H, POT1, POU3F2, POU4F1, PPP2CA, PPP2R1A, PPP4R3A, PPP5C, PRDM1, PRDX3, PRKAA1, PRKAA2, PRKAB1, PRKACA,
PRKACB, PRKDC, PRKN, PRMT2, PRMT3, PRPF19, PRPSAP1, PRRC2A, PRUNE2, PSEN1, PSEN2, PSG1, PSG3, PSG4, PSG6, PSG7, PSG8, PSG9, PSMA1, PSMA6, PSMD6, PSMF1, PSMG1, PSTPIP1, PTBP1,
PTEN, PTGDS, PTK2B, PTPN11, PTPN5, PTPN7, PTPRB, PTPRC, PTPRE, PTPRG, PTPRJ, PTPRK, PTPRO, PTPRR, PTTG1, PTTG2, PTTG3P, PUF60, PXN, PYGL, PYM1, QKI, RAB37, RAB5B, RAC1,
RAC3, RACK1, RAD17, RAD21, RAD23A, RAE1, RAF1, RALY, RALYL, RANBP9, RAP1GDS1, RASA1, RASL11B, RBM39, RBMS2, RBMX, RBPMS, RECQL5, RFX3, RHO, RHOT2, RIGI, RING1, RIOK2, RMND5B,
RNASEH2B, RNF114, RNF168, RNF183, RNF2, RNPS1, RPA3, RPAP2, RPAP3, RPL14, RPL28, RPL29, RPL31, RPL36, RPL8, RPLP0, RPLP0P6, RPS10, RPS12, RPS13, RPS14, RPS15A, RPS16, RPS18, RPS19,
RPS2, RPS20, RPS23, RPS24, RPS25, RPS26, RPS26P11, RPS27, RPS27A, RPS27L, RPS28, RPS29, RPS3, RPS3A, RPS4X, RPS5, RPS6, RPS6KA1, RPS6KA2, RPS6KA3, RPS6KA4, RPS6KA6, RPS7, RPS8, RPS9,
RPSA, RPSA2, RPTOR, RSL1D1, RTCA, RUFY1, RUVBL1, RUVBL2, RWDD2B, RXRA, RYK, SALL2, SAMHD1, SAMM50, SAP18, SAP30BP, SCAND1, SCARB1, SCMH1, SCRIB, SDC1, SDHA, SEC23A, SEC61B, SELENOI,
SERBP1, SERINC1, SERP1, SERP2, SERPINB6, SETD5, SF1, SF3A1, SF3A2, SF3B1, SF3B4, SFXN1, SGCG, SH3KBP1, SH3RF1, SIAH2, SIRT1, SIRT7, SKP1, SKP2, SLC10A3, SLC12A3, SLC1A1, SLC25A17, SLC4A1AP,
SMAD1, SMAD3, SMAD4, SMARCAD1, SMARCD1, SMC1A, SMC3, SMG1, SMN1, SMN2, SMNDC1, SMURF1, SNCA, SNCG, SND1, SNRNP40, SNRPC, SNRPD2, SNRPE, SNRPF, SORBS1, SP1, SPG7, SPP1, SPRR2A,
SPRR2B, SPRR2D, SPRR2E, SPRR2F, SPRR2G, SPTAN1, SQLE, SQOR, SQSTM1, SRBD1, SREBF1, SREBF2, SRSF5, SSBP1, SSBP2, STAB2, STAU1, STIM1, STK24, STRAP, STUB1, SUMO1, SUMO2, SUMO3, SUPT4H1,
SURF1, SUV39H2, SUZ12, SYNCRIP, SYNE2, TADA2A, TARBP2, TASOR2, TATDN2, TBCB, TBCE, TBP, TCAF1, TCERG1, TCIRG1, TDRD3, TEK, TELO2, TERF1, TERF2, TFRC, TGFB1, TGFB2, TGFBR1, TGFBRAP1,
TGIF2, TH, THOC1, THOC2, THOC7, TINF2, TJP2, TLN1, TMA16, TMEM126A, TMEM177, TMEM230, TMSB4X, TOMM22, TOMM40, TONSL, TP53, TP53BP1, TP73, TPGS2, TPM4, TPR, TRAF3, TRAF6, TRIM33,
TRIM37, TRIM55, TRIM63, TRPV5, TRRAP, TSC22D1, TSG101, TSPAN3, TSR1, TTI1, TTI2, TTYH3, TUBA1A, TUBB, TULP2, TXNDC5, U2SURP, UBA3, UBA52, UBAC2, UBC, UBD, UBE2C, UBE2D1, UBE2D3,
UBE3C, UBE4A, UBL4A, UBQLN1, UBQLN2, UBR5, UBTF, UCHL5, UFD1, UIMC1, ULK1, ULK2, UQCRFS1, UQCRFS1P1, USO1, USP10, USP11, USP13, USP37, USP45, USP5, USP7, UTP14A, UTP14C, UTP18,
UVRAG, VCAM1, VCL, VCP, VDAC1, VDR, VPS16, VPS72, WBP4, WDHD1, WDR26, WDR36, WDR37, WDR4, WDR62, WDR83, WIPI2, WNK1, WWP1, WWP2, XIAP, XPO7, XRCC5, YBX1, YES1,
YTHDF1, YWHAE, YWHAG, YWHAQ, YWHAZ, YY1AP1, ZBTB1, ZBTB16, ZDHHC3, ZFP36L1, ZMYM3, ZNF184, ZNF219, ZNF250, ZNF383, ZNF408
